Gene list: PMC4496176-oncotarget-06-8687-s002.xls-breast down-regulated-Unnamed 97
Species: Homo sapiens
Database: Enrichr library Rummagene signatures
Study: PMC4496176
Set type: gene sets mined from supplementary tables of open-access papers
Resource: https://rummagene.com/

Labelled down (130):
- HLA-DRB1 (major histocompatibility complex, class II, DR beta 1)
- FCGR3A (Fc gamma receptor IIIa)
- TAP2 (transporter 2, ATP binding cassette subfamily B member)
- COMP (cartilage oligomeric matrix protein)
- ATP6V1D (ATPase H+ transporting V1 subunit D)
- ATP6V1H (ATPase H+ transporting V1 subunit H)
- NCF4 (neutrophil cytosolic factor 4)
- SEC61A1 (SEC61 translocon subunit alpha 1)
- M6PR (mannose-6-phosphate receptor, cation dependent)
- COLEC11 (collectin subfamily member 11)
- TUBB3 (tubulin beta 3 class III)
- ATP6V1B1 (ATPase H+ transporting V1 subunit B1)
- SEC61A2 (SEC61 translocon subunit alpha 2)
- HLA-DQA2 (major histocompatibility complex, class II, DQ alpha 2)
- TUBA1A (tubulin alpha 1a)
- TUBA1C (tubulin alpha 1c)
- NOS1 (nitric oxide synthase 1)
- DYNC2H1 (dynein cytoplasmic 2 heavy chain 1)
- DYNC1I1 (dynein cytoplasmic 1 intermediate chain 1)
- TUBB (tubulin beta class I)
- STX18 (syntaxin 18)
- MPO (myeloperoxidase)
- OLR1 (oxidized low density lipoprotein receptor 1)
- VAMP3 (vesicle associated membrane protein 3)
- NCF2 (neutrophil cytosolic factor 2)
- RILP (Rab interacting lysosomal protein)
- ATP6V0E2 (ATPase H+ transporting V0 subunit e2)
- CD209 (CD209 molecule)
- ATP6AP1 (ATPase H+ transporting accessory protein 1)
- SEC61B (SEC61 translocon subunit beta)
- FCGR2C (Fc gamma receptor IIc (gene/pseudogene))
- THBS4 (thrombospondin 4)
- MSR1 (macrophage scavenger receptor 1)
- SFTPD (surfactant protein D)
- FCGR1A (Fc gamma receptor Ia)
- MRC2 (mannose receptor C-type 2)
- RAB5C (RAB5C, member RAS oncogene family)
- TUBA1B (tubulin alpha 1b)
- CTSV (cathepsin V)
- HLA-DRA (major histocompatibility complex, class II, DR alpha)
- TUBB2A (tubulin beta 2A class IIa)
- HLA-DRB3 (major histocompatibility complex, class II, DR beta 3)
- ITGAM (integrin subunit alpha M)
- ITGB2 (integrin subunit beta 2)
- TUBB4B (tubulin beta 4B class IVb)
- COLEC12 (collectin subfamily member 12)
- STX12 (syntaxin 12)
- CYBA (cytochrome b-245 alpha chain)
- CD14 (CD14 molecule)
- ATP6V1C1 (ATPase H+ transporting V1 subunit C1)
- HLA-DMB (major histocompatibility complex, class II, DM beta)
- ATP6V1E1 (ATPase H+ transporting V1 subunit E1)
- TAP1 (transporter 1, ATP binding cassette subfamily B member)
- ATP6V0E1 (ATPase H+ transporting V0 subunit e1)
- HGS (hepatocyte growth factor-regulated tyrosine kinase substrate)
- RAB5B (RAB5B, member RAS oncogene family)
- TUBB6 (tubulin beta 6 class V)
- ATP6V0D1 (ATPase H+ transporting V0 subunit d1)
- THBS2 (thrombospondin 2)
- RAB7B (RAB7B, member RAS oncogene family)
- ITGA5 (integrin subunit alpha 5)
- PIK3C3 (phosphatidylinositol 3-kinase catalytic subunit type 3)
- HLA-DMA (major histocompatibility complex, class II, DM alpha)
- THBS3 (thrombospondin 3)
- CTSS (cathepsin S)
- ITGB1 (integrin subunit beta 1)
- ATP6V1C2 (ATPase H+ transporting V1 subunit C2)
- ATP6V1B2 (ATPase H+ transporting V1 subunit B2)
- TFRC (transferrin receptor)
- FCGR1BP (Fc gamma receptor Ib, pseudogene)
- ATP6V1F (ATPase H+ transporting V1 subunit F)
- ITGB3 (integrin subunit beta 3)
- ITGAV (integrin subunit alpha V)
- ITGA2 (integrin subunit alpha 2)
- ATP6V1A (ATPase H+ transporting V1 subunit A)
- FCGR2B (Fc gamma receptor IIb)
- PIKFYVE (phosphoinositide kinase, FYVE-type zinc finger containing)
- ATP6V1G1 (ATPase H+ transporting V1 subunit G1)
- ATP6V0A1 (ATPase H+ transporting V0 subunit a1)
- ATP6V0A4 (ATPase H+ transporting V0 subunit a4)
- CANX (calnexin)
- RAC1 (Rac family small GTPase 1)
- HLA-DOA (major histocompatibility complex, class II, DO alpha)
- LAMP1 (lysosome associated membrane protein 1)
- CLEC7A (C-type lectin domain containing 7A)
- ATP6V0A2 (ATPase H+ transporting V0 subunit a2)
- CYBB (cytochrome b-245 beta chain)
- NOX1 (NADPH oxidase 1)
- HLA-DRB5 (major histocompatibility complex, class II, DR beta 5)
- CALR (calreticulin)
- DYNC1LI1 (dynein cytoplasmic 1 light intermediate chain 1)
- TLR4 (toll like receptor 4)
- TLR6 (toll like receptor 6)
- TUBB2B (tubulin beta 2B class IIb)
- SCARB1 (scavenger receptor class B member 1)
- MARCO (macrophage receptor with collagenous structure)
- FCGR2A (Fc gamma receptor IIa)
- STX7 (syntaxin 7)
- SEC61G (SEC61 translocon subunit gamma)
- ITGB5 (integrin subunit beta 5)
- CTSL (cathepsin L)
- CORO1A (coronin 1A)
- TLR2 (toll like receptor 2)
- HLA-DQA1 (major histocompatibility complex, class II, DQ alpha 1)
- MBL2 (mannose binding lectin 2)
- TUBA4A (tubulin alpha 4a)
- ACTB (actin beta)
- HLA-DRB4 (major histocompatibility complex, class II, DR beta 4)
- SEC22B (SEC22 homolog B, vesicle trafficking protein)
- ATP6V0B (ATPase H+ transporting V0 subunit b)
- ATP6V1G2 (ATPase H+ transporting V1 subunit G2)
- ATP6V0C (ATPase H+ transporting V0 subunit c)
- CD36 (CD36 molecule (CD36 blood group))
- ATP6V0D2 (ATPase H+ transporting V0 subunit d2)
- FCGR3B (Fc gamma receptor IIIb)
- TUBA8 (tubulin alpha 8)
- TCIRG1 (T cell immune regulator 1, ATPase H+ transporting V0 subunit a3)
- HLA-DOB (major histocompatibility complex, class II, DO beta)
- TUBAL3 (tubulin alpha like 3)
- DYNC1LI2 (dynein cytoplasmic 1 light intermediate chain 2)
- ACTG1 (actin gamma 1)
- LAMP2 (lysosome associated membrane protein 2)
- C3 (complement C3)
- EEA1 (early endosome antigen 1)
- RAB7A (RAB7A, member RAS oncogene family)
- NOX3 (NADPH oxidase 3)
- TUBB1 (tubulin beta 1 class VI)
- DYNC1H1 (dynein cytoplasmic 1 heavy chain 1)
- C1R (complement C1r)
- ATP6V1G3 (ATPase H+ transporting V1 subunit G3)
